Relations of Homo sapiens NLGN4X in curated interaction databases, through Pathway Commons

NLGN4X interacts with BRK1 (IntAct) [PMID 24439376]; CASK (IntAct) [PMID 18423203]; DLG4 (BioGRID/HPRD) [PMID 11368788]; DLGAP2 (HPRD) [PMID 11368788]; NLGN3 (IntAct/BioGRID) [PMID 28514442, 33961781]; NRAS (BioGRID) [PMID 30639242]; SNX27 (BioGRID) [PMID 34315543].